Organism: Mus musculus
Source: miEAA, KEGG mature

microRNAs (66):
- mmu-miR-26a-5p
- mmu-miR-466i-3p
- mmu-miR-377-3p
- mmu-miR-669f-5p
- mmu-miR-129-1-3p
- mmu-miR-717
- mmu-miR-376c-3p
- mmu-miR-3085-3p
- mmu-miR-149-5p
- mmu-miR-301b-3p
- mmu-let-7b-5p
- mmu-miR-466n-5p
- mmu-miR-342-3p
- mmu-miR-741-3p
- mmu-miR-181a-5p
- mmu-miR-378a-3p
- mmu-miR-3064-5p
- mmu-miR-669p-5p
- mmu-miR-362-5p
- mmu-miR-3097-3p
- mmu-miR-340-5p
- mmu-miR-758-3p
- mmu-miR-129-2-3p
- mmu-miR-329-3p
- mmu-miR-466k
- mmu-miR-466d-5p
- mmu-miR-129-5p
- mmu-miR-135a-5p
- mmu-miR-302d-3p
- mmu-miR-30e-5p
- mmu-miR-1943-5p
- mmu-miR-291a-3p
- mmu-miR-466f-3p
- mmu-miR-135b-5p
- mmu-miR-3473a
- mmu-miR-150-5p
- mmu-miR-466l-5p
- mmu-miR-302b-3p
- mmu-miR-669l-5p
- mmu-miR-5125
- mmu-miR-295-3p
- mmu-miR-337-5p
- mmu-miR-1894-5p
- mmu-miR-3470b
- mmu-miR-669a-5p
- mmu-miR-294-3p
- mmu-miR-669f-3p
- mmu-miR-467f
- mmu-miR-17-5p
- mmu-miR-324-3p
- mmu-miR-3087-3p
- mmu-miR-105
- mmu-miR-466i-5p
- mmu-miR-362-3p
- mmu-miR-466g
- mmu-miR-3110-5p
- mmu-miR-882
- mmu-miR-185-5p
- mmu-miR-1896
- mmu-miR-3470a
- mmu-miR-302a-3p
- mmu-miR-3473b
- mmu-miR-5127
- mmu-miR-34b-5p
- mmu-miR-9-5p
- mmu-miR-19b-3p

microRNA set: beta-Alanine metabolism
